# regulation of vegetative phase change

Organism: Arabidopsis thaliana
Source: Gene Ontology annotations
Aspect: biological process
Evidence codes: IBA biological aspect of ancestor; IMP mutant phenotype

Any process that modulates the frequency, rate or extent of vegetative phase change. Vegetative phase change is the set of post-embryonic processes involved in the transition of a plant from a juvenile phase of vegetative development to an adult phase of vegetative development.

Genes annotated directly (6):
- FRI (FRIGIDA-like protein): acts upstream of or within, IMP PMID:10995392
- HAG1 (histone acetyltransferase of the GNAT family 1): acts upstream of or within, IMP PMID:26095998
- NAC075 (NAC domain containing protein 75): acts upstream of or within, IMP PMID:31367182
- SPL3 (squamosa promoter binding protein-like 3): acts upstream of or within, IMP PMID:16914499 | involved in, IBA
- SPL4 (squamosa promoter binding protein-like 4): acts upstream of or within, IMP PMID:16914499 | involved in, IBA
- SPL5 (squamosa promoter binding protein-like 5): acts upstream of or within, IMP PMID:16914499 | involved in, IBA

Identifier: GO:0010321
Parent terms: is a regulation of post-embryonic development
Regulates: regulates vegetative phase change
